microRNA set: NONMMUG041665
Species: Mus musculus
Database: miEAA, NPInter mature

microRNAs (2):
- mmu-miR-193b-3p
- mmu-miR-384-3p
